MAP2K7 (Homo sapiens): relations recorded in MSigDB transcription factor motif sets

MAP2K7 has its expression controlled by AR; ESR1; FOXA1; GATA1; GFI1; MSX1; NR1H3; NRF1; PAX4; SP1; STAT4; STAT5A; VSX1; ZEB1; ZHX2.